Organism: Danio rerio
Source: Alliance of Genome Resources disease annotations
Evidence codes: IEA electronic annotation

Associated genes (6):
- pbrm1l (polybromo 1, like): implicated via orthology, IEA based on PBRM1 (Hsa)
- bap1 (BRCA1 associated deubiquitinase 1): implicated via orthology, IEA based on BAP1 (Hsa)
- pbrm1 (polybromo 1): implicated via orthology, IEA based on PBRM1 (Hsa)
- rac1a (Rac family small GTPase 1a): marker via orthology, IEA based on RAC1 (Hsa)
- rac1b (Rac family small GTPase 1b): marker via orthology, IEA based on RAC1 (Hsa)
- slc7a5 (solute carrier family 7 member 5): marker via orthology, IEA based on SLC7A5 (Hsa)

Disease: extrahepatic bile duct adenocarcinoma
An extrahepatic bile duct carcinoma that derives from epithelial cells of glandular origin.
Identifier: DOID:3495
Synonyms: adenocarcinoma of extrahepatic bile duct; extrahepatic cholangiocarcinoma; extrahepatic cholangiocarcinomas
Parent terms: is a extrahepatic bile duct carcinoma; is a bile duct adenocarcinoma
